GO Cellular Component Annotations 2015
Organism: Homo sapiens
Source: Harmonizome

## pinceau fiber
Dense plexus formed by the descending collaterals of cerebellar basket cells that wrap around a Purkinje cell axonal initial segment. (Gene Ontology, GO_1990031)
Genes: KCNAB2

## mitochondrial chromosome
A chromosome found in the mitochondrion of a eukaryotic cell. (Gene Ontology, GO_0000262)
Genes: POLG2

## interleukin-1 receptor complex
A protein complex that binds interleukin-1; comprises an alpha and a beta subunit. (Gene Ontology, GO_0045323)
Genes: IRAK1, IRAK2, IRAK3, TOLLIP, TRIP6

## extrinsic component of vacuolar membrane
The component of a vacuolar membrane consisting of gene products and protein complexes that are loosely bound to one of its surfaces, but not integrated into the hydrophobic region. (Gene Ontology, GO_0000306)
Genes: ULK1, WDFY3

## cohesin core heterodimer
The core heterodimer of a cohesin complex; a structure required for sister chromatid cohesion in eukaryotes. (Gene Ontology, GO_0008280)
Genes: SMC1A, SMC3

## aim2 inflammasome complex
A protein complex that consists of AIM2, ASC, and caspase-1. AIM2 is a member of the HN-200 protein family that appears to be the sensor of cytosolic double-stranded DNA. (Gene Ontology, GO_0097169)
Genes: AIM2, CASP1, CASP12, CASP4, CASP5, PYCARD

## centrosomal corona
An amorphous structure surrounding the core of the centrosome, from which microtubules are nucleated; contains gamma-tubulin. (Gene Ontology, GO_0031592)
Genes: CLASP1

## pwp2p-containing subcomplex of 90s preribosome
A protein complex that forms a subcomplex of the 90S preribosome and can interact directly with the 5' External Transcribed Spacer (ETS) of the full length pre-rRNA transcript. In S. cerevisiae, it sediments at 25-30 S and is composed of Pwp2p, Dip2p, Utp21p, Utp13p, Utp18p, and Utp6p. (Gene Ontology, GO_0034388)
Genes: TBL3, UTP18, UTP6, WDR3, WDR36

## fibrillar center
A structure found most metazoan nucleoli, but not usually found in lower eukaryotes; surrounded by the dense fibrillar component; the zone of transcription from multiple copies of the pre-rRNA genes is in the border region between these two structures. (Gene Ontology, GO_0001650)
Genes: SUMO1, UBE2I

## azurophil granule lumen
The volume enclosed by the membrane of an azurophil granule, a primary lysosomal granule found in neutrophil granulocytes that contains a wide range of hydrolytic enzymes and is released into the extracellular fluid. (Gene Ontology, GO_0035578)
Genes: DEFA3

## endolysosome
An transient hybrid organelle formed by fusion of a late endosome with a lysosome, and in which active degradation takes place. (Gene Ontology, GO_0036019)
Genes: HRG

## laminin-2 complex
A laminin complex composed of alpha2, beta1 and gamma1 polypeptide chains. (Gene Ontology, GO_0005607)
Genes: LAMB1, LAMC2

## spots complex
A multiprotein complex at least composed of serine palmitoyltransferases and ORM proteins (known as ORMDL proteins in mammals and other higher vertebrates) that plays a key role in sphingolipid homeostasis. (Gene Ontology, GO_0035339)
Genes: ORMDL3, SPTLC1

## laminin-8 complex
A laminin complex composed of alpha4, beta1 and gamma1 polypeptide chains. (Gene Ontology, GO_0043257)
Genes: LAMB1

## striated muscle myosin thick filament
Bipolar filaments formed of polymers of a muscle-specific myosin II isoform, found in the middle of sarcomeres in myofibrils. (Gene Ontology, GO_0005863)
Genes: MYBPC3, MYOM1, TRIM32

## elastic fiber
An extracellular matrix part that consists of an insoluble core of polymerized tropoelastin monomers and a surrounding mantle of microfibrils. Elastic fibers provide elasticity and recoiling to tissues and organs, and maintain structural integrity against mechanical strain. (Gene Ontology, GO_0071953)
Genes: ELN, FBLN5, MFAP4

## axonemal basal plate
Part of the axoneme consisting of a highly electron-dense region at the distal end of the ciliary transition zone within the axonemal lumen at which the axonemal central pair of microtubules is connected to the rest of the axonemal structure. (Gene Ontology, GO_0097541)
Genes: IFT88, WDPCP

## secretory iga immunoglobulin complex
A polymeric IgA immunoglobulin complex that is complexed with one chain of secretory component (SC). Polymeric IgA is present in mucosal areas, having been transported via a transcytosis mechanism in mucosal epithelial cells relying on the polymeric Ig receptor, a portion of which then remains bound to the polymeric IgA as secretory component. (Gene Ontology, GO_0071751)
Genes: JCHAIN

## nls-dependent protein nuclear import complex
A protein complex which usually consists of three components, e.g. in Xenopus, the importin alpha and beta-subunits and any protein which has a nuclear localization sequence (NLS). The complex acts to import proteins with an NLS into the nucleus through a nuclear pore. (Gene Ontology, GO_0042564)
Genes: MYBBP1A

## interleukin-23 receptor complex
A protein complex that binds interleukin-23. The complex comprises two subunits, including the same beta subunit found in the interleukin-12 receptor. (Gene Ontology, GO_0072536)
Genes: IL12RB1, IL23R

## rdna heterochromatin
A region of heterochromatin located at the rDNA repeats in a chromosome. (Gene Ontology, GO_0033553)
Genes: BAZ2A, RRP8, SIRT1, SUV39H1

## septin complex
A protein complex containing septins. Typically, these complexes contain multiple septins and are oligomeric. (Gene Ontology, GO_0031105)
Genes: SEPTIN12

## condensed nuclear chromosome outer kinetochore
The region of a condensed nuclear chromosome kinetochore most external to centromeric DNA; this outer region mediates kinetochore-microtubule interactions. (Gene Ontology, GO_0000942)
Genes: BUB1, CCNB1, NDC80, PLK1

## shu complex
A protein complex involved in error-free DNA post-replication repair (PRR). In Saccharomyces cerevisiae the complex contains Csm2p, Psy3p, Shu1p, and Shu2p. (Gene Ontology, GO_0097196)
Genes: SWSAP1, ZSWIM7

## glutamyl-trna(gln) amidotransferase complex
A protein complex that possesses glutamyl-tRNA(Gln) amidotransferase activity, and therefore creates Gln-tRNA by amidating Glu-tRNA; usually composed of 3 subunits: A, B, and C. Note that the C subunit may not be required in all organisms. (Gene Ontology, GO_0030956)
Genes: GATB, GATC, QRSL1

## female germ cell nucleus
The nucleus of the female germ cell, a reproductive cell in females. (Gene Ontology, GO_0001674)
Genes: AURKA, H1-8, LHX8, MARCKS, NCAPD3

## intracellular ferritin complex
A ferritin complex located in the cell. Intracellular ferritin complexes contain 24 subunits, in a mixture of L (light) chains and H (heavy) chains. (Gene Ontology, GO_0008043)
Genes: FTH1, FTL

## laminin-11 complex
A laminin complex composed of alpha5, beta2 and gamma1 polypeptide chains. (Gene Ontology, GO_0043260)
Genes: LAMA5, LAMB2, LAMC1

## calcineurin complex
A heterodimeric calcium ion and calmodulin dependent protein phosphatase composed of catalytic and regulatory subunits; the regulatory subunit is very similar in sequence to calmodulin. (Gene Ontology, GO_0005955)
Genes: ITPR1, PPP3CA, PPP3CB, PPP3R1

## ap-5 adaptor complex
An AP-type membrane coat adaptor complex that in humans consists of beta5, zeta, mu5 and sigma5 subunits and is found associated with membranes in the endosomes; it is not clear whether AP-5 forms clathrin coats in vivo. (Gene Ontology, GO_0044599)
Genes: AP5Z1

